Organism: Caenorhabditis elegans
Source: WormEnrichr library Phenotypes WormBase 2018
Set type: genes associated with a phenotype

Genes (42):
abu-15, abu-6, abu-7, abu-8, akt-1, atfs-1, cbs-1, cox-5B, cyc-1, daf-16, dnj-7, F48A11.7, flcn-1, ire-1, letm-1, lgx-1, mcp-1, mlst-8, mrpl-1, ndub-7, nhr-25, pcm-1, pek-1, pxf-1, R13H8.3,
R13H8.5, rack-1, rars-1, rde-8, rege-1, rict-1, sgk-1, spl-1, syd-9, T02H6.11, tcer-1, ttbk-3, ubxn-3, uggt-1, uggt-2, xbp-1, zoo-1

Gene list: developmental delay WBPhenotype:0000848
